CMK HAEMATOPOIETIC AND LYMPHOID TISSUE
Homo sapiens, Enrichr library Cancer Cell Line Encyclopedia

Set type: genes highly expressed in a cancer cell line relative to other lines
Resource: https://portals.broadinstitute.org/ccle/home

Genes (322):
ABCA8, ABCC4, ACCS, ACKR5, ADAMTS14, ADAMTS3, AGPAT4, AGPAT4-IT1, AIF1, AKAP19, ALAS2, AMMECR1, ANGPT4, ANGPTL6, ANK1, ANKRD55, APOBR, APOC1, APOL4, ARHGAP6, ARHGAP9, ARRB1, ATP7B, BIN2, BMP2K,
BOLA3-DT, BTK, C11orf21, C14orf39, C20orf203, CA1, CACNA2D3, CAPN11, CARD9, CCDC42, CCL23, CCL4, CCRL2, CD200R1, CD300A, CD300C, CD300LF, CD33, CD4, CD7, CD84, CES3, CETP, CFAP210, CFP,
CHD5, CKM, CLC, CLCN4, CLECL1, CMTM5, COL23A1, COL2A1, CPA3, CR1L, CSF2RB, CTNNBL1, CTSW, CXXC1P1, CYSLTR1, CYTL1, DIP2A, DLK1, DNAAF3, DOK2, DPEP2, DRC7, EMID1, EPB42, EPCIP-AS1,
EPPIN, ERMAP, ERVFRD-1, ESAM, FAM124B, FAM30A, FBLN2, FBXL13, FCER1A, FCER1G, FLT4, FPR3, FREM1, FRY-AS1, FUT1, FYB1, GAB3, GABRA1, GAPT, GATA1, GATA2, GCSAML, GFI1B, GGTA1P, GJA4,
GLOD5, GP1BA, GP5, GP9, GPR65, GPR85, GRID1, GYPA, GYPB, GYPE, HBBP1, HBD, HBG2, HCST, HDAC6, HDC, HEMGN, HEPH, HPGDS, HPSE2, HYAL3, ICAM4, ICAM5, IGSF11-AS1, IL23R,
INKA1, IRGM, IRX1, ITGA2B, ITGAM, ITM2A, KCNK17, KCNK5, KEL, KIFAP3, KLF1, KLRG1, LAT, LCP2, LDB1, LINC00901, LINC00921, LMO2, LOC100129858, LOC100287015, LOC100288432, LOC100505697, LOC100505702, LOC100506014, LOC100506374,
LOC100506526, LOC100506597, LOC100507039, LOC100507054, LOC100507226, LOC100507392, LOC144571, LOC151174, LOC219731, LOC284804, LOC388588, LOC401134, LOC441666, LOC619207, LOC643201, LOC729296, LOC731424, LRCH4, LRRC7, LRTM1, LSS, LST1, LTC4S, LYL1, MATK,
MEX3B, MIER2, MIR646HG, MIR99AHG, MLC1, MMEL1, MMRN1, MPIG6B, MPL, MS4A2, MS4A3, MS4A4A, MS4A6A, MSANTD1, MYCT1, MYL4, MYO16, MYO1F, NAA80, NAALAD2, NAT8B, NCF4, NFE2, NHEJ1, NLRC4,
NME8, NTRK1, NXF3, OTOF, OTP, P2RY1, PCDH11Y, PDE6G, PDZD8, PEAR1, PECAM1, PIK3R6, PLCB2, PLCXD1, PLEK, PLVAP, PNMT, PPBP, PPIEL, PPY2P, PRF1, PRG2, PRKCQ, PRKN, PRSS30P,
PSMA8, PTGDR2, PTGIR, PTGS1, RAB37, RAB6B, RASAL3, RASGRP4, RASL10A, RFESD, RGS18, RGS6, RHAG, RHCE, RHD, RIN3, RIPOR3, RNASE6, ROBO2, RRN3P2, RTL9, RYR2, SAMSN1, SELP, SELPLG,
SH2D1B, SIGLEC10, SIGLEC5, SIGLEC7, SIGLEC8, SLA2, SLC10A7, SLC13A3, SLC18A2, SLC35E2A, SLC39A3, SLC5A10, SOS1, SOSTDC1, SPAG6, SPN, SPTA1, ST3GAL2, STAR, STARD8, STAT5A, STON2, STXBP5, SUCNR1, SUFU,
SVOPL, SWT1, SYCP2L, TAL1, TBXA2R, TENT5D, TESPA1, TEX15, TFAP2E, TFEC, TFR2, TIE1, TIPE2, TMEM232, TMIGD2, TMPRSS11B, TNFRSF25, TNFRSF4, TRAF3IP3, TREML2, TSPAN32, TTLL10, TTTY10, TTTY14, TUBB1,
TYROBP, UBAC1, UBASH3A, UBQLN3, UROD, USP24, UTS2, UTY, VN1R1, VSTM1, VWDE, WAS, XIRP2, XK, YOD1, ZBTB16, ZDHHC19, ZFAND4, ZNF175, ZNF461, ZNF792, ZNF804B
